Organism: Homo sapiens
Source: Harmonizome dataset GAD Gene-Disease Associations
Set type: disease
Association: gene-disease associations curated from genetic association studies
Measurement: genetic association by data aggregation from genome-wide association and other genetic association studies

Genes (1):
TRB

Gene list: b-cell chronic lymphocytic leukemia
A chronic leukemia characterized by abnormal B-lymphocytes and often generalized lymphadenopathy. In patients presenting predominately with blood and bone marrow involvement it is called chronic lymphocytic leukemia (CLL); in those predominately with enlarged lymph nodes it is called small lymphocytic lymphoma. These terms represent spectrums of the same disease. (Experimental Factor Ontology, EFO_0000095)
